ZNF84-DT
Homo sapiens, Enrichr library lncHUB lncRNA Co-Expression

Set type: genes whose expression correlates most with the named gene across public RNA-seq samples
Resource: https://amp.pharm.mssm.edu/lnchub/

Genes (100):
ODAD1, DNAAF8, DYNLRB2, NPHP1, LRRC46, CFAP43, CFAP210, C6orf118, SAXO2, FAM216B, FOXJ1, DYDC2, APOBEC4, MAP3K19, DRC2, RSPH1, CFAP206, SPEF1, TTC21A, SPA17, CFAP90, SAXO4, DNAAF6, ENKUR, FAM81B,
CFAP53, TMEM232, CFAP276, ODAD4, DNAAF1, WDR38, CFAP57, CATSPERD, PPIL6, TEKT4, PIERCE1, VWA3B, CFAP100, OSCP1, DNAI4, TEKT2, MORN2, CIBAR2, DNAI7, CIMIP6, CFAP65, ANKRD66, LRRC23, CROCC2, NME5,
TEKT1, ENO4, ROPN1L, CIMIP1, MORN5, CFAP144, WDR93, HOATZ, DRC1, SPATA17, CFAP99, PIH1D2, C11orf97, ZBBX, VWA3A, CFAP263, SPMIP6, CIMAP3, TMEM231, CFAP107, SPAG8, CCDC40, CFAP184, ARMC3, LRRC43,
CFAP157, GAS2L2, DNAI1, AKAP14, RSPH4A, LRRC71, CFAP45, DRC3, DNAAF3, ZMYND10, DYDC1, CFAP77, SPACA9, CFAP161, CDHR4, DRC7, LRRC74B, CLXN, CFAP299, TUBA4B, RIBC1, MDH1B, CFAP126, CAPSL, DNAAF4
